WRKY18 binding targets (part 1 of 2)
Arabidopsis thaliana, Plant Cistrome DAP-seq (O'Malley et al. 2016)

Family: WRKY
Product: WRKY DNA-binding protein 18
GEO sample: GSM1925689
Assay: DAP-seq on PCR-amplified, unmethylated leaf genomic DNA
Peaks: 11845
Target rule: peak summit from 1,000 bp upstream to 200 bp downstream of the gene start

Genes with a peak near their start (3710):
2-Cys Prx B, 2A6, 3xHMG-box2, 5PTase12, A/N-InvD, A/N-InvF, A7, AAC3, AAE15, AAE18, AAO3, AAP6, AAT1, ABCA9, ABCB11, ABCB12, ABCB17, ABCB21, ABCB24, ABCB27, ABCB4, ABCC11, ABCC7, ABCD1, ABCE1,
ABCF1, ABCG27, ABCG28, ABCI21, ABI1, ABI5, ABO5, ABR1, ACA.l, ACA1, ACA2, ACA5, ACA7, ACBP5, ACD32.1, ACHT3, ACHT4, ACLA-1, ACR7, ACS12, ACS2, ACS5, ACS7, ACT11, ACT2,
ACX5, ADR1, ADT1, AE7, AFR, AGB1, AGD4, AGD5, AGF1, AGL15, AGL57, AGL66, AGL71, AGL72, AGL81, AGL85, AGL91, AGO1, AGO4, AGO5, AGP11, AGP16, AGP2, AGP6, AGT2,
AHBP-1B, AHP5, AK-HSDH I, AL4, ALDH3H1, ALDH5F1, ALG10, ALPHA DOX2, alpha-ADR, ALPHA-VPE, AMP1, AMSH1, AMY1, AMY2, AN, ANK, ANN5, ANNAT8, ANX1, ANX2, AOC3, AOX1A, AP2, APG12B, APG3,
APG5, APG7, APG9, APK1A, APK2B, APL1, APM1, APO1, APO3, APPR6, APR3, APS3, APTX, ARF3, ARF8, ARFA1E, ARO4, ARP2, ARPC1A, ASB1, ASG7, ASP4, AT-HSFA7B, At17.1, AT1G01100,
AT1G01115, AT1G01225, AT1G01230, AT1G01260, AT1G01350, AT1G01440, AT1G01448, AT1G01471, AT1G01540, AT1G01630, AT1G01660, AT1G01670, AT1G01770, AT1G02360, AT1G02405, AT1G02410, AT1G02740, AT1G02750, AT1G02760, AT1G02770, AT1G03030, AT1G03050, AT1G03106, AT1G03210, AT1G03220,
AT1G03290, AT1G03370, AT1G03510, AT1G03610, AT1G03730, AT1G03740, AT1G04030, AT1G04150, AT1G04330, AT1G04390, AT1G04420, AT1G04500, AT1G04501, AT1G04555, AT1G04645, AT1G04990, AT1G05020, AT1G05085, AT1G05220, AT1G05330, AT1G05450, AT1G05575, AT1G05675, AT1G05700, AT1G05894,
AT1G05910, AT1G05930, AT1G05950, AT1G06135, AT1G06137, AT1G06240, AT1G06480, AT1G06700, AT1G06840, AT1G06923, AT1G06980, AT1G07160, AT1G07170, AT1G07175, AT1G07330, AT1G07473, AT1G07476, AT1G07520, AT1G07580, AT1G08210, AT1G08340, AT1G08350, AT1G08360, AT1G09195, AT1G09220,
AT1G09290, AT1G09300, AT1G09370, AT1G09410, AT1G09421, AT1G09575, AT1G09800, AT1G09870, AT1G10040, AT1G10050, AT1G10180, AT1G10190, AT1G10320, AT1G10330, AT1G10340, AT1G10385, AT1G10490, AT1G10586, AT1G10745, AT1G10850, AT1G10900, AT1G11185, AT1G11200, AT1G11240, AT1G11300,
AT1G11320, AT1G11330, AT1G11370, AT1G11572, AT1G11785, AT1G11925, AT1G12030, AT1G12070, AT1G12211, AT1G12250, AT1G12380, AT1G12510, AT1G12600, AT1G12760, AT1G13000, AT1G13010, AT1G13050, AT1G13310, AT1G13380, AT1G13480, AT1G13485, AT1G13510, AT1G13520, AT1G13550, AT1G13605,
AT1G13680, AT1G14010, AT1G14020, AT1G14260, AT1G14450, AT1G14455, AT1G14549, AT1G14550, AT1G14688, AT1G14990, AT1G15015, AT1G15060, AT1G15230, AT1G15250, AT1G15350, AT1G15450, AT1G15530, AT1G15540, AT1G15670, AT1G15790, AT1G15825, AT1G15830, AT1G15890, AT1G16225, AT1G16510,
AT1G16570, AT1G16670, AT1G17010, AT1G17145, AT1G17147, AT1G17150, AT1G17160, AT1G17270, AT1G17285, AT1G17450, AT1G17600, AT1G17610, AT1G17640, AT1G17830, AT1G17850, AT1G17860, AT1G18290, AT1G18382, AT1G18485, AT1G18720, AT1G18740, AT1G18980, AT1G19020, AT1G19240, AT1G19380,
AT1G19390, AT1G19400, AT1G19835, AT1G19860, AT1G19970, AT1G20070, AT1G20120, AT1G20150, AT1G20310, AT1G20370, AT1G20380, AT1G20410, AT1G20515, AT1G20640, AT1G20823, AT1G20950, AT1G21280, AT1G21326, AT1G21520, AT1G21529, AT1G21928, AT1G22550, AT1G22570, AT1G22651, AT1G23110,
AT1G23120, AT1G23201, AT1G23330, AT1G23350, AT1G23510, AT1G23640, AT1G23650, AT1G23710, AT1G23780, AT1G23790, AT1G23830, AT1G23840, AT1G24010, AT1G24159, AT1G24200, AT1G24330, AT1G24420, AT1G24440, AT1G24480, AT1G24485, AT1G24600, AT1G25460, AT1G26100, AT1G26130, AT1G26200,
AT1G26300, AT1G26330, AT1G26380, AT1G26420, AT1G26430, AT1G26470, AT1G26515, AT1G26530, AT1G26690, AT1G26930, AT1G27008, AT1G27060, AT1G27180, AT1G27200, AT1G27330, AT1G27350, AT1G27410, AT1G27520, AT1G27530, AT1G27580, AT1G27590, AT1G27695, AT1G27890, AT1G27990, AT1G28250,
AT1G28306, AT1G28307, AT1G28390, AT1G28830, AT1G28840, AT1G28930, AT1G28940, AT1G28950, AT1G28970, AT1G28980, AT1G28990, AT1G29000, AT1G29350, AT1G29357, AT1G29430, AT1G29580, AT1G29740, AT1G30020, AT1G30080, AT1G30430, AT1G30540, AT1G30550, AT1G30580, AT1G30600, AT1G30630,
AT1G30660, AT1G30700, AT1G30720, AT1G30730, AT1G30780, AT1G30860, AT1G30930, AT1G31175, AT1G31220, AT1G31310, AT1G31390, AT1G31620, AT1G32375, AT1G32410, AT1G32470, AT1G32720, AT1G32950, AT1G33020, AT1G33170, AT1G33220, AT1G33270, AT1G33320, AT1G33420, AT1G33475, AT1G33590,
AT1G33610, AT1G33640, AT1G33680, AT1G33700, AT1G33710, AT1G33880, AT1G34270, AT1G34280, AT1G34320, AT1G34470, AT1G34570, AT1G35340, AT1G35430, AT1G35435, AT1G35537, AT1G35545, AT1G36060, AT1G36622, AT1G36640, AT1G36970, AT1G43680, AT1G43770, AT1G44050, AT1G44094, AT1G44180,
AT1G45229, AT1G45238, AT1G45240, AT1G45242, AT1G45244, AT1G47370, AT1G47400, AT1G47570, AT1G47830, AT1G48120, AT1G48200, AT1G48280, AT1G48330, AT1G48490, AT1G48640, AT1G48780, AT1G48950, AT1G48970, AT1G49000, AT1G49020, AT1G49030, AT1G49032, AT1G49050, AT1G49140, AT1G49150,
AT1G49210, AT1G49290, AT1G49390, AT1G49570, AT1G49790, AT1G49800, AT1G50180, AT1G50325, AT1G50691, AT1G50740, AT1G50790, AT1G50820, AT1G50830, AT1G50890, AT1G50954, AT1G51370, AT1G51380, AT1G51400, AT1G51645, AT1G51670, AT1G51790, AT1G51805, AT1G51850, AT1G51860, AT1G51970,
AT1G52000, AT1G52050, AT1G52130, AT1G52191, AT1G52200, AT1G52315, AT1G52560, AT1G52730, AT1G52900, AT1G52910, AT1G53110, AT1G53120, AT1G53163, AT1G53350, AT1G53366, AT1G53370, AT1G53710, AT1G54215, AT1G54230, AT1G54240, AT1G54355, AT1G54440, AT1G54445, AT1G54700, AT1G55045,
AT1G55240, AT1G55450, AT1G55460, AT1G55750, AT1G55800, AT1G55830, AT1G55880, AT1G55928, AT1G56060, AT1G56120, AT1G56140, AT1G56270, AT1G56460, AT1G56540, AT1G56730, AT1G57700, AT1G57790, AT1G57906, AT1G58070, AT1G58225, AT1G58420, AT1G59570, AT1G59710, AT1G59865, AT1G59910,
AT1G60380, AT1G60460, AT1G60560, AT1G60570, AT1G60640, AT1G60783, AT1G60970, AT1G61020, AT1G61030, AT1G61105, AT1G61150, AT1G61170, AT1G61370, AT1G61400, AT1G61420, AT1G61430, AT1G61460, AT1G61470, AT1G61475, AT1G61610, AT1G61710, AT1G62085, AT1G62270, AT1G62301, AT1G62310,
AT1G62490, AT1G62500, AT1G62780, AT1G62790, AT1G62975, AT1G63080, AT1G63130, AT1G63570, AT1G63640, AT1G63660, AT1G63730, AT1G63740, AT1G63750, AT1G63820, AT1G63830, AT1G63860, AT1G64010, AT1G64050, AT1G64100, AT1G64185, AT1G64380, AT1G64385, AT1G64710, AT1G64830, AT1G64840,
AT1G65010, AT1G65150, AT1G65160, AT1G65170, AT1G65481, AT1G65483, AT1G65486, AT1G65500, AT1G65510, AT1G65541, AT1G65690, AT1G65845, AT1G65850, AT1G66080, AT1G66090, AT1G66530, AT1G66553, AT1G66780, AT1G66830, AT1G66852, AT1G66910, AT1G67000, AT1G67120, AT1G67180, AT1G67270,
AT1G67310, AT1G67410, AT1G67540, AT1G67590, AT1G67620, AT1G67635, AT1G67855, AT1G67910, AT1G67920, AT1G67930, AT1G68110, AT1G68180, AT1G68430, AT1G68470, AT1G68650, AT1G68680, AT1G68907, AT1G68940, AT1G69050, AT1G69150, AT1G69290, AT1G69300, AT1G69350, AT1G69550, AT1G69660,
AT1G69790, AT1G69980, AT1G70100, AT1G70200, AT1G70209, AT1G70250, AT1G70420, AT1G70590, AT1G70740, AT1G70810, AT1G70949, AT1G71080, AT1G71140, AT1G71170, AT1G71280, AT1G71290, AT1G71691, AT1G71695, AT1G71730, AT1G71740, AT1G72060, AT1G72110, AT1G72120, AT1G72125, AT1G72141,
AT1G72190, AT1G72240, AT1G72290, AT1G72645, AT1G72880, AT1G73020, AT1G73430, AT1G73530, AT1G73740, AT1G73885, AT1G73930, AT1G73970, AT1G73980, AT1G74270, AT1G74280, AT1G74360, AT1G74370, AT1G74440, AT1G74610, AT1G74620, AT1G74640, AT1G74680, AT1G74750, AT1G74770, AT1G74780,
AT1G74790, AT1G74870, AT1G75140, AT1G75200, AT1G75210, AT1G75360, AT1G75510, AT1G75550, AT1G75710, AT1G75860, AT1G75870, AT1G76070, AT1G76120, AT1G76220, AT1G76380, AT1G76400, AT1G76405, AT1G76440, AT1G76450, AT1G76580, AT1G76600, AT1G76610, AT1G76780, AT1G76810, AT1G76820,
AT1G76840, AT1G76970, AT1G77138, AT1G77290, AT1G77460, AT1G77550, AT1G77560, AT1G77570, AT1G77655, AT1G77660, AT1G77746, AT1G77765, AT1G77815, AT1G77930, AT1G77992, AT1G78010, AT1G78190, AT1G78410, AT1G78480, AT1G78560, AT1G78750, AT1G78830, AT1G78922, AT1G79915, AT1G79950,
AT1G80450, AT1G80831, AT2G01010, AT2G01023, AT2G01560, AT2G01740, AT2G01818, AT2G02060, AT2G02103, AT2G02400, AT2G02410, AT2G02440, AT2G02520, AT2G02550, AT2G02610, AT2G03000, AT2G03020, AT2G03330, AT2G03565, AT2G03821, AT2G04070, AT2G04500, AT2G04690, AT2G04740, AT2G04830,
AT2G04845, AT2G04860, AT2G05050, AT2G05140, AT2G05330, AT2G05420, AT2G05752, AT2G05755, AT2G06908, AT2G07180, AT2G08986, AT2G10014, AT2G10931, AT2G11891, AT2G11910, AT2G12290, AT2G13295, AT2G13350, AT2G13665, AT2G14095, AT2G14206, AT2G14255, AT2G14635, AT2G14878, AT2G15555,
AT2G15780, AT2G16530, AT2G17000, AT2G17020, AT2G17525, AT2G17695, AT2G17760, AT2G17930, AT2G17940, AT2G17972, AT2G18140, AT2G18150, AT2G18162, AT2G18200, AT2G18245, AT2G18420, AT2G18540, AT2G18630, AT2G18680, AT2G18690, AT2G18910, AT2G18970, AT2G19010, AT2G19090, AT2G19130,
AT2G19180, AT2G19240, AT2G19530, AT2G20110, AT2G20350, AT2G20625, AT2G20690, AT2G20723, AT2G20780, AT2G20784, AT2G20830, AT2G20835, AT2G20940, AT2G20950, AT2G21010, AT2G21230, AT2G21237, AT2G21360, AT2G21430, AT2G21550, AT2G21820, AT2G21830, AT2G21840, AT2G22230, AT2G22690,
AT2G23171, AT2G23200, AT2G23230, AT2G23321, AT2G23450, AT2G23520, AT2G23830, AT2G24130, AT2G24250, AT2G24300, AT2G24460, AT2G24550, AT2G24620, AT2G24645, AT2G24693, AT2G24735, AT2G24830, AT2G24880, AT2G25070, AT2G25200, AT2G25355, AT2G25670, AT2G25870, AT2G26190, AT2G26240,
AT2G26267, AT2G26270, AT2G26470, AT2G26620, AT2G26865, AT2G27330, AT2G27590, AT2G27660, AT2G27720, AT2G28090, AT2G28120, AT2G28270, AT2G28390, AT2G28400, AT2G28507, AT2G28570, AT2G28605, AT2G28770, AT2G28940, AT2G28970, AT2G28990, AT2G29065, AT2G29150, AT2G29220, AT2G29250,
AT2G29260, AT2G29310, AT2G29340, AT2G29452, AT2G29620, AT2G29790, AT2G30000, AT2G30060, AT2G30180, AT2G30220, AT2G30660, AT2G30766, AT2G30940, AT2G30984, AT2G31018, AT2G31090, AT2G31100, AT2G31345, AT2G31410, AT2G31420, AT2G31425, AT2G31432, AT2G31480, AT2G31490, AT2G31725,
AT2G31730, AT2G31800, AT2G31810, AT2G31862, AT2G31945, AT2G32030, AT2G32060, AT2G32090, AT2G32140, AT2G32160, AT2G32220, AT2G32295, AT2G32450, AT2G32600, AT2G32630, AT2G33140, AT2G33170, AT2G33260, AT2G33350, AT2G33780, AT2G33847, AT2G33855, AT2G33890, AT2G33900, AT2G33910,
AT2G33930, AT2G33940, AT2G33950, AT2G33960, AT2G34224, AT2G34230, AT2G34240, AT2G34315, AT2G34330, AT2G34510, AT2G34810, AT2G34930, AT2G35030, AT2G35140, AT2G35208, AT2G35390, AT2G35410, AT2G35615, AT2G35640, AT2G35658, AT2G35680, AT2G35765, AT2G35830, AT2G35910, AT2G36053,
AT2G36325, AT2G36410, AT2G36440, AT2G36895, AT2G36950, AT2G37220, AT2G37440, AT2G37670, AT2G37680, AT2G37730, AT2G37800, AT2G37820, AT2G37880, AT2G37975, AT2G38152, AT2G38160, AT2G38255, AT2G38550, AT2G39040, AT2G39210, AT2G39360, AT2G39390, AT2G39400, AT2G39415, AT2G39420,
AT2G39590, AT2G39600, AT2G39610, AT2G39910, AT2G39980, AT2G40010, AT2G40020, AT2G40085, AT2G40113, AT2G40130, AT2G40310, AT2G40600, AT2G40765, AT2G40920, AT2G41050, AT2G41060, AT2G41178, AT2G41550, AT2G41640, AT2G41750, AT2G41790, AT2G41835, AT2G41970, AT2G41980, AT2G41990,
AT2G42020, AT2G42060, AT2G42110, AT2G42310, AT2G42320, AT2G42360, AT2G42370, AT2G42560, AT2G42730, AT2G42750, AT2G42770, AT2G42780, AT2G42860, AT2G42900, AT2G42955, AT2G42980, AT2G43140, AT2G43390, AT2G43490, AT2G43590, AT2G43610, AT2G43620, AT2G43630, AT2G43690, AT2G43760,
AT2G43850, AT2G43890, AT2G44120, AT2G44130, AT2G44198, AT2G44200, AT2G44220, AT2G44380, AT2G44390, AT2G44400, AT2G44430, AT2G44600, AT2G44920, AT2G45010, AT2G45040, AT2G45120, AT2G45406, AT2G45434, AT2G45620, AT2G45700, AT2G45730, AT2G45850, AT2G45920, AT2G45940, AT2G46170,
AT2G46493, AT2G46494, AT2G46495, AT2G46535, AT2G46560, AT2G46735, AT2G46787, AT2G46850, AT2G46915, AT2G47200, AT2G47210, AT2G47250, AT2G47550, AT2G47630, AT2G47680, AT2G47690, AT2G48060, AT3G01142, AT3G01160, AT3G01170, AT3G01230, AT3G01326, AT3G01327, AT3G01400, AT3G01513,
AT3G01820, AT3G01830, AT3G01880, AT3G01890, AT3G01961, AT3G02010, AT3G02080, AT3G02100, AT3G02250, AT3G02590, AT3G02670, AT3G02700, AT3G02710, AT3G02790, AT3G02900, AT3G03150, AT3G03341, AT3G03350, AT3G03400, AT3G03570, AT3G03590, AT3G03610, AT3G03670, AT3G03826, AT3G03828,
AT3G03845, AT3G03847, AT3G03920, AT3G03990, AT3G04180, AT3G04220, AT3G04250, AT3G04300, AT3G04330, AT3G04350, AT3G04360, AT3G04480, AT3G04485, AT3G04540, AT3G04700, AT3G04721, AT3G04760, AT3G04854, AT3G04900, AT3G04903, AT3G05230, AT3G05540, AT3G05545, AT3G05550, AT3G05610,
AT3G05685, AT3G05975, AT3G06019, AT3G06142, AT3G06170, AT3G06520, AT3G06530, AT3G06630, AT3G06665, AT3G06760, AT3G06880, AT3G06890, AT3G06895, AT3G06920, AT3G06950, AT3G07030, AT3G07055, AT3G07080, AT3G07190, AT3G07195, AT3G07200, AT3G07250, AT3G07260, AT3G07340, AT3G07440,
AT3G07580, AT3G07590, AT3G07930, AT3G08490, AT3G08505, AT3G08600, AT3G08870, AT3G08880, AT3G09030, AT3G09060, AT3G09310, AT3G09410, AT3G09430, AT3G09580, AT3G09585, AT3G09590, AT3G09830, AT3G09870, AT3G09960, AT3G10195, AT3G10200, AT3G10250, AT3G10430, AT3G10460, AT3G10986,
AT3G11180, AT3G11420, AT3G11510, AT3G11640, AT3G11825, AT3G12030, AT3G12040, AT3G12100, AT3G12150, AT3G12910, AT3G12950, AT3G13030, AT3G13061, AT3G13062, AT3G13140, AT3G13226, AT3G13335, AT3G13432, AT3G13437, AT3G13440, AT3G13500, AT3G13560, AT3G13594, AT3G13650, AT3G13662,
AT3G13672, AT3G13770, AT3G13800, AT3G13880, AT3G14030, AT3G14140, AT3G14430, AT3G14740, AT3G14920, AT3G15130, AT3G15220, AT3G15240, AT3G15250, AT3G15251, AT3G15357, AT3G15358, AT3G15430, AT3G15518, AT3G15548, AT3G15550, AT3G15604, AT3G15800, AT3G16117, AT3G16120, AT3G16175,
AT3G16300, AT3G16552, AT3G16700, AT3G16740, AT3G17080, AT3G17120, AT3G17225, AT3G17261, AT3G17270, AT3G17410, AT3G17460, AT3G17530, AT3G17770, AT3G17780, AT3G17850, AT3G17920, AT3G18170, AT3G18240, AT3G18250, AT3G18350, AT3G18560, AT3G18580, AT3G18620, AT3G18779, AT3G18790,
AT3G18815, AT3G18950, AT3G19010, AT3G19184, AT3G19300, AT3G19310, AT3G19320, AT3G19780, AT3G19790, AT3G19800, AT3G19810, AT3G19870, AT3G20150, AT3G20160, AT3G20260, AT3G20270, AT3G20380, AT3G20460, AT3G20640, AT3G20730, AT3G21080, AT3G21130, AT3G21338, AT3G21470, AT3G21650,
AT3G21781, AT3G21940, AT3G21980, AT3G22053, AT3G22060, AT3G22160, AT3G22250, AT3G22260, AT3G22275, AT3G22290, AT3G22430, AT3G22436, AT3G22510, AT3G22580, AT3G22690, AT3G23160, AT3G23660, AT3G24065, AT3G24230, AT3G24510, AT3G24600, AT3G24610, AT3G24750, AT3G24929, AT3G25200,
AT3G25260, AT3G25400, AT3G25490, AT3G25550, AT3G25600, AT3G25840, AT3G25990, AT3G26115, AT3G26445, AT3G26670, AT3G26910, AT3G26934, AT3G26950, AT3G27027, AT3G27090, AT3G27110, AT3G27150, AT3G27400, AT3G27416, AT3G27420, AT3G27520, AT3G27845, AT3G27930, AT3G28040, AT3G28480,
AT3G28580, AT3G28650, AT3G28700, AT3G28810, AT3G28940, AT3G29000, AT3G29010, AT3G29033, AT3G29075, AT3G29785, AT3G29830, AT3G30200, AT3G32047, AT3G32090, AT3G33187, AT3G41761, AT3G41979, AT3G42970, AT3G43291, AT3G43420, AT3G43890, AT3G44060, AT3G44180, AT3G44280, AT3G44510,
AT3G44718, AT3G44783, AT3G44798, AT3G44800, AT3G44805, AT3G44935, AT3G44950, AT3G45040, AT3G45050, AT3G45180, AT3G45245, AT3G45330, AT3G45390, AT3G45410, AT3G45440, AT3G45525, AT3G45638, AT3G45660, AT3G45790, AT3G45851, AT3G45910, AT3G46110, AT3G46140, AT3G46190, AT3G46270,
AT3G46280, AT3G46310, AT3G46370, AT3G46400, AT3G46420, AT3G46600, AT3G46668, AT3G46690, AT3G46730, AT3G46760, AT3G46840, AT3G46850, AT3G47000, AT3G47090, AT3G47100, AT3G47110, AT3G47150, AT3G47510, AT3G47543, AT3G47550, AT3G47670, AT3G47830, AT3G48080, AT3G48180, AT3G48200,
AT3G48205, AT3G48237, AT3G48240, AT3G48410, AT3G48420, AT3G48440, AT3G48480, AT3G48640, AT3G48860, AT3G48900, AT3G49200, AT3G49370, AT3G49610, AT3G50130, AT3G50160, AT3G50180, AT3G50190, AT3G50200, AT3G50210, AT3G50751, AT3G50810, AT3G50845, AT3G50860, AT3G50900, AT3G50925,
AT3G50990, AT3G51000, AT3G51130, AT3G51210, AT3G51220, AT3G51265, AT3G51270, AT3G51330, AT3G51340, AT3G51350, AT3G51360, AT3G51440, AT3G51940, AT3G52105, AT3G52170, AT3G52480, AT3G52520, AT3G52610, AT3G52830, AT3G53170, AT3G53270, AT3G53600, AT3G53770, AT3G53775, AT3G53810,
AT3G54290, AT3G54460, AT3G54500, AT3G54520, AT3G54530, AT3G54680, AT3G54730, AT3G54740, AT3G54780, AT3G54910, AT3G54940, AT3G55190, AT3G55430, AT3G55550, AT3G55600, AT3G55605, AT3G55672, AT3G55677, AT3G55780, AT3G55790, AT3G55840, AT3G55920, AT3G56050, AT3G56390, AT3G56410,
AT3G57070, AT3G57280, AT3G57310, AT3G57320, AT3G57360, AT3G57370, AT3G57380, AT3G57460, AT3G57480, AT3G57540, AT3G57640, AT3G57700, AT3G57710, AT3G57720, AT3G57730, AT3G57790, AT3G57800, AT3G57850, AT3G57950, AT3G58140, AT3G58300, AT3G58310, AT3G58520, AT3G58600, AT3G58610,
AT3G58670, AT3G58676, AT3G58690, AT3G58720, AT3G58910, AT3G58920, AT3G58930, AT3G59020, AT3G59080, AT3G59110, AT3G59300, AT3G59310, AT3G59320, AT3G59470, AT3G59620, AT3G59695, AT3G59730, AT3G59800, AT3G59830, AT3G59880, AT3G60050, AT3G60060, AT3G60110, AT3G60286, AT3G60290,
AT3G60370, AT3G60540, AT3G60580, AT3G60670, AT3G60760, AT3G60780, AT3G61010, AT3G61113, AT3G61118, AT3G61160, AT3G61280, AT3G61389, AT3G61390, AT3G61545, AT3G61550, AT3G61610, AT3G61763, AT3G61770, AT3G61800, AT3G61810, AT3G61840, AT3G62080, AT3G62190, AT3G62200, AT3G62220,
AT3G62280, AT3G62330, AT3G62360, AT3G62510, AT3G62730, AT3G62735, AT3G62780, AT3G62850, AT3G62860, AT3G62920, AT3G62960, AT3G62988, AT3G63070, AT3G63360, AT4G00005, AT4G00200, AT4G00238, AT4G00320, AT4G00580, AT4G00670, AT4G00810, AT4G00893, AT4G00905, AT4G00955, AT4G01245,
AT4G01735, AT4G01740, AT4G01780, AT4G01860, AT4G01865, AT4G01890, AT4G01897, AT4G01960, AT4G02250, AT4G02405, AT4G02410, AT4G02420, AT4G02465, AT4G02540, AT4G02650, AT4G02740, AT4G03020, AT4G03135, AT4G03165, AT4G03170, AT4G03230, AT4G03285, AT4G03290, AT4G03340, AT4G03440,
AT4G03443, AT4G03460, AT4G03480, AT4G03505, AT4G03565, AT4G03570, AT4G03827, AT4G03965, AT4G04090, AT4G04480, AT4G04650, AT4G04750, AT4G05260, AT4G05631, AT4G07950, AT4G07990, AT4G08028, AT4G08035, AT4G08250, AT4G08267, AT4G08360, AT4G08450, AT4G08691, AT4G08850, AT4G09090,
AT4G09110, AT4G09120, AT4G09130, AT4G09440, AT4G09500, AT4G09770, AT4G09775, AT4G09780, AT4G09784, AT4G10050, AT4G10060, AT4G10170, AT4G10220, AT4G10320, AT4G10490, AT4G10613, AT4G10650, AT4G10720, AT4G11000, AT4G11170, AT4G11216, AT4G11270, AT4G11355, AT4G11521, AT4G11580
